Organism: Mus musculus
Source: CellMarker 2.0
Tissue: Bone marrow
Condition: Melanoma

Marker genes (4):
- Arg1 (arginase, liver): experiment (PMID 30721153)
- Chil3 (chitinase-like 3): reported as Ym1; experiment (PMID 30721153)
- TGF-β: experiment (PMID 30721153)
- Tgfb1 (transforming growth factor, beta 1): experiment (PMID 30721153)

Cell type: Cancer cell, Bone marrow, Melanoma
Cell Ontology: CL:0001064
Papers: MicroRNA-155 coordinates the immunological landscape within murine melanoma and correlates with immunity in human cancers. JCI insight 2019 (PMID 30721153)
